Organism: Homo sapiens
Source: Probes & Drugs

Targets (4):
- PDCD1 (programmed cell death 1): biochemical pActivity 7.57; cellular pActivity 5.5
- HDAC6 (histone deacetylase 6): cellular pActivity 7.11
- CD274 (CD274 molecule): biochemical pActivity 7.57; cellular pActivity 5.5
- HDAC1 (histone deacetylase 1): biochemical pActivity 5.04

Compound: PD-L1/HDAC6-IN-1 (TFA)
